# ABalpppaap

Organism: Caenorhabditis elegans
Source: Alliance of Genome Resources curated wild-type expression

embryonic cell

Genes expressed here (2):
- egl-18 (Putative transcription factor egl-18): (Nematoda Life Stage, in situ reporter) PMID:11532911
- elt-6 (Transcription factor elt-6): (Nematoda Life Stage, in situ reporter) PMID:11532911

Identifier: WBbt:0006052
Parent terms: is a embryonic cell
